GO term: arsenite methyltransferase activity
Species: Aspergillus nidulans FGSC A4
Database: Gene Ontology annotations
Description: Catalysis of the reaction: S-adenosyl-L-methionine + arsenite = S-adenosyl-L-homocysteine + methylarsonate.
Identifier: GO:0030791
Parent terms: is a S-adenosylmethionine-dependent methyltransferase activity
Aspect: molecular function
Evidence codes: IEA electronic annotation

Genes annotated directly (1):
- ANIA_04625 (uncharacterized protein): enables, IEA
